# PMC5046039 F2

Organism: Homo sapiens
Source: Enrichr library PFOCR Pathways 2023
Set type: genes read from a pathway figure of a published paper
Resource: https://pfocr.wikipathways.org/

Genes (9):
CSK, SMO, PTH, APC, IHH, RUNX2, BMPR2, DLX5, EGF

Study: PMC5046039
